Organism: Rattus norvegicus
Source: Alliance of Genome Resources disease annotations
Evidence codes: IEA electronic annotation

Associated genes (1):
- Alg9 (ALG9, alpha-1,2-mannosyltransferase): implicated via orthology, IEA based on ALG9 (Hsa)

Disease: congenital disorder of glycosylation Il
A congenital disorder of glycosylation I that is characterized by progressive microcephaly, hypotonia, developmental delay, drug-resistant infantile epilepsy, and hepatomegaly and has material basis in homozygous mutation in the ALG9 gene on chromosome 11q23.
Identifier: DOID:0080564
Synonyms: ALG9 CONGENITAL DISORDER OF GLYCOSYLATION; CDG1L; CDG Il; CDGIl; congenital disorder of glycosylation 1l; congenital disorder of glycosylation, type 1L
Parent terms: is a congenital disorder of glycosylation type I; is a autosomal recessive disease
